SYTL5 (Homo sapiens): relations recorded in curated interaction databases

SYTL5 interacts with ACTA2 (BioGRID) [PMID 33961781]; ATF2 (BIND) [PMID 15546613]; ATXN3 (IntAct) [PMID 32814053]; CCDC85A (IntAct/BioGRID) [PMID 32296183]; CCDC85C (BioGRID) [PMID 33961781]; CEP70 (IntAct/BioGRID) [PMID 25416956, 31515488, 32296183]; CTCF (BIND) [PMID 15669143]; E2F1 (BIND) [PMID 11799066, 11799067]; E2F2 (BIND) [PMID 11799066]; E2F3 (BIND) [PMID 11799066]; E2F4 (BIND) [PMID 11799066, 11799067, 15525513, 15782160]; H3-3A (BIND) [PMID 15669143]; H3-3B (BIND) [PMID 15669143]; JUN (BIND) [PMID 15546613]; LIMCH1 (BioGRID) [PMID 33961781]; LMO7 (BioGRID) [PMID 33961781]; PEX5 (BioGRID) [PMID 33961781]; POLR2A (BIND) [PMID 15899964]; RAB11A (BioGRID) [PMID 34079125]; RAB27A (IntAct/BioGRID/HPRD) [PMID 12051743, 12590134, 32296183, 33961781]; RAB27B (IntAct/BioGRID) [PMID 25416956, 28514442, 31515488, 32296183, 33961781]; RAB3A (BioGRID/HPRD) [PMID 12051743]; RAB3B (BioGRID) [PMID 34079125]; RAB6A (BioGRID/HPRD) [PMID 12051743]; RBL1 (BIND) [PMID 11799066].
SYTL5 interacts with RBL2 (BIND) [PMID 11799066, 15525513]; SYTL2 (IntAct) [PMID 12051743]; TAF1 (BIND) [PMID 15899964]; TRIM54 (IntAct/BioGRID) [PMID 31391242]; WAC (IntAct/BioGRID) [PMID 25416956]; WFS1 (IntAct) [PMID 32814053]; YIF1A (IntAct/BioGRID) [PMID 32296183].